BELINOSTAT
Homo sapiens, DGIdb

Targets (14):
- FBXW7 (F-box and WD repeat domain containing 7): JAX-CKB
- HDAC1 (histone deacetylase 1): inhibitor; ChEMBL, DTC, GuideToPharmacology, TALC, TdgClinicalTrial
- HDAC10 (histone deacetylase 10): inhibitor; ChEMBL, DTC, TALC, TdgClinicalTrial
- HDAC11 (histone deacetylase 11): inhibitor; ChEMBL, DTC, TdgClinicalTrial
- HDAC2 (histone deacetylase 2): inhibitor; ChEMBL, DTC, GuideToPharmacology, TALC, TdgClinicalTrial
- HDAC3 (histone deacetylase 3): inhibitor; ChEMBL, DTC, GuideToPharmacology, TALC, TdgClinicalTrial
- HDAC4 (histone deacetylase 4): inhibitor; ChEMBL, DTC, GuideToPharmacology, TALC, TdgClinicalTrial
- HDAC5 (histone deacetylase 5): inhibitor; ChEMBL, DTC, GuideToPharmacology, TALC, TdgClinicalTrial
- HDAC6 (histone deacetylase 6): inhibitor; ChEMBL, DTC, GuideToPharmacology, TALC, TdgClinicalTrial
- HDAC7 (histone deacetylase 7): inhibitor; ChEMBL, DTC, GuideToPharmacology, TALC, TdgClinicalTrial
- HDAC8 (histone deacetylase 8): inhibitor; ChEMBL, DTC, GuideToPharmacology, TALC, TdgClinicalTrial
- HDAC9 (histone deacetylase 9): inhibitor; ChEMBL, DTC, GuideToPharmacology, TALC, TdgClinicalTrial
- KMT2A (lysine methyltransferase 2A): CGI
- UGT1A1 (UDP glucuronosyltransferase family 1 member A1): CIViC, FDA
